Organism: Danio rerio
Source: Gene Ontology annotations
Aspect: biological process
Evidence codes: IBA biological aspect of ancestor; IMP mutant phenotype

Genes annotated directly (3):
- gdf6a (growth differentiation factor 6a): acts upstream of or within, IMP PMID:29284606
- hmgcrb (3-hydroxy-3-methylglutaryl-CoA reductase b): acts upstream of or within, IMP PMID:23206891
- reck (reversion-inducing-cysteine-rich protein with kazal motifs): involved in, IBA

GO term: blood vessel maturation
A developmental process, independent of morphogenetic (shape) change, that is required for a blood vessel to attain its fully functional state.
Identifier: GO:0001955
Parent terms: is a anatomical structure maturation; part of blood vessel development
